Prochlorococcus phage P-SSM2: curated Gene Ontology annotations
Source: UniProt-GOA
Evidence codes: IDA direct assay

phycoerythrobilin synthase activity (molecular function, GO:7770044)
- pebS (Phycoerythrobilin synthase): enables, IDA PMID:18662988; enables, IDA PMID:18356052
